NAD+ biosynthetic process
Nakaseomyces glabratus CBS 138, Gene Ontology annotations

The chemical reactions and pathways resulting in the formation of nicotinamide adenine dinucleotide (NAD+), a coenzyme that interconverts with its reduced form, NADH, in many redox and catabolic reactions. NAD+ is derived from various sources including vitamin B3.

Identifier: GO:0009435
Synonyms: NAD (oxidized) biosynthesis; NAD (oxidized) biosynthetic process; NAD (reduced) biosynthesis; NAD (reduced) biosynthetic process; NAD anabolism; NAD biosynthesis
Parent terms: is a purine nucleotide biosynthetic process; is a nicotinamide nucleotide biosynthetic process; is a NAD+ metabolic process
Aspect: biological process
Evidence codes: IEA electronic annotation

Genes annotated directly (2):
- CAGL0B00638g: acts upstream of or within, IEA
- CAGL0L02805g: acts upstream of or within, IEA
